CELF3 (Homo sapiens): relations recorded in MSigDB transcription factor motif sets

CELF3 has its expression controlled by ATF3; CEBPA; HAND1; HNF4A; IRF8; ITGAL; LEF1; MAZ; MYOD1; NHLH1; NR2F2; PITX2; POU3F1; PPARA; REPIN1; REST; SMAD3; SOX9; STAT1; STAT2; TBP; TCF12; TCF3; TFAP4; UBP1.